GO term: intermembrane lipid transfer
Species: Caenorhabditis elegans
Database: Gene Ontology annotations
Description: The transport of lipids between membranes in which a lipid molecule is transported through an aqueous phase from the outer leaflet of a donor membrane to the outer leaflet of an acceptor membrane. This process does not require metabolic energy and can be either spontaneous or mediated by lipid transfer proteins (LTPs).
Identifier: GO:0120009
Parent terms: is a lipid transport; is a membrane organization
Aspect: biological process
Evidence codes: IBA biological aspect of ancestor; IEA electronic annotation

Genes annotated directly (5):
- vps-13D (Ricin B-type lectin domain-containing protein): involved in, IBA
- vps-13A (Vacuolar protein sorting-associated protein 13): involved in, IBA
- K08E4.2 (Glycolipid transfer protein domain-containing protein): involved in, IEA; IBA
- Y82E9BR.14 (Glycolipid transfer protein domain-containing protein): involved in, IEA; IBA
- tag-296 (Glycolipid transfer protein domain-containing protein): involved in, IEA; IBA

Genes annotated directly: involved in, IEA (4):
- dsc-4 (Microsomal triglyceride transfer protein homolog)
- pitp-1 (DDHD domain-containing protein)
- Y54F10AR.1 (Phosphatidylinositol transfer protein N-terminal domain-containing protein)
- Y71G12B.17 (Phosphatidylinositol transfer protein N-terminal domain-containing protein)
